Organism: Mus musculus
Source: Alliance of Genome Resources disease annotations
Evidence codes: IEA electronic annotation

Associated genes (103):
- Acvr1 (activin A receptor, type 1): marker via orthology, IEA based on Acvr1 (Rno)
- Ager (advanced glycosylation end product-specific receptor): implicated via orthology, IEA based on Ager (Rno) | marker via orthology, IEA based on AGER (Hsa), Ager (Rno)
- Agt (angiotensinogen): implicated via orthology, IEA based on AGT (Hsa)
- Agtr1a (angiotensin II receptor, type 1a): implicated via orthology, IEA based on AGTR1 (Hsa) | marker via orthology, IEA based on Agtr1a (Rno)
- Agtr1b (angiotensin II receptor, type 1b): implicated via orthology, IEA based on AGTR1 (Hsa)
- Alox12 (arachidonate 12-lipoxygenase): marker via orthology, IEA based on Alox12 (Rno)
- B2m (beta-2 microglobulin): marker via orthology, IEA based on B2M (Hsa)
- Cbl (Cbl proto-oncogene): marker via orthology, IEA based on Cbl (Rno)
- Ccl12 (C-C motif chemokine ligand 12): implicated via orthology, IEA based on CCL2 (Hsa)
- Ccl2 (C-C motif chemokine ligand 2): implicated via orthology, IEA based on CCL2 (Hsa), Ccl2 (Rno)
- Ccn2 (cellular communication network factor 2): marker via orthology, IEA based on Ccn2 (Rno)
- Ccna2 (cyclin A2): marker via orthology, IEA based on Ccna2 (Rno)
- Cd14 (CD14 antigen): implicated via orthology, IEA based on CD14 (Hsa)
- Cd40lg (CD40 ligand): marker via orthology, IEA based on CD40LG (Hsa)
- Cd63 (CD63 antigen): marker via orthology, IEA based on CD63 (Hsa)
- Cflar (CASP8 and FADD-like apoptosis regulator): marker via orthology, IEA based on Cflar (Rno)
- Csf1r (colony stimulating factor 1 receptor): marker via orthology, IEA based on Csf1r (Rno)
- Csf3 (colony stimulating factor 3 (granulocyte)): marker via orthology, IEA based on Csf3 (Rno)
- Ctss (cathepsin S): marker via orthology, IEA based on CTSS (Hsa)
- Dusp1 (dual specificity phosphatase 1): marker via orthology, IEA based on Dusp1 (Rno)
- Fgb (fibrinogen beta chain): implicated via orthology, IEA based on FGB (Hsa)
- Foxo3 (forkhead box O3): marker via orthology, IEA based on Foxo3 (Rno)
- Gc (vitamin D binding protein): marker via orthology, IEA based on Gc (Rno)
- Gnb3 (guanine nucleotide binding protein (G protein), beta 3): implicated via orthology, IEA based on GNB3 (Hsa)
- Gp6 (glycoprotein 6 platelet): implicated via orthology, IEA based on GP6 (Hsa)
- Gstp1 (glutathione S-transferase, pi 1): implicated via orthology, IEA based on GSTP1 (Hsa)
- Gstp2 (glutathione S-transferase, pi 2): implicated via orthology, IEA based on GSTP1 (Hsa)
- Gstp3 (glutathione S-transferase pi 3): implicated via orthology, IEA based on GSTP1 (Hsa)
- Hdac4 (histone deacetylase 4): marker via orthology, IEA based on Hdac4 (Rno)
- Hey1 (hairy/enhancer-of-split related with YRPW motif 1): marker via orthology, IEA based on Hey1 (Rno)
- Hey2 (hairy/enhancer-of-split related with YRPW motif 2): marker via orthology, IEA based on Hey2 (Rno)
- Heyl (hairy/enhancer-of-split related with YRPW motif-like): marker via orthology, IEA based on Heyl (Rno)
- Hfe (homeostatic iron regulator): implicated via orthology, IEA based on HFE (Hsa)
- Hgf (hepatocyte growth factor): marker via orthology, IEA based on HGF (Hsa)
- Hp (haptoglobin): marker via orthology, IEA based on Hp (Rno)
- Hspd1 (heat shock protein 1 (chaperonin)): marker via orthology, IEA based on HSPD1 (Hsa)
- Hspg2 (perlecan (heparan sulfate proteoglycan 2)): marker via orthology, IEA based on HSPG2 (Hsa)
- Icam1 (intercellular adhesion molecule 1): marker via orthology, IEA based on Icam1 (Rno)
- Igf1 (insulin-like growth factor 1): marker via orthology, IEA based on IGF1 (Hsa)
- Igf1r (insulin-like growth factor I receptor): marker via orthology, IEA based on Igf1r (Rno)
- Il10 (interleukin 10): marker via orthology, IEA based on IL10 (Hsa)
- Il18 (interleukin 18): implicated via orthology, IEA based on Il18 (Rno)
- Il1rn (interleukin 1 receptor antagonist): implicated via orthology, IEA based on IL1RN (Hsa)
- Itgav (integrin alpha V): marker via orthology, IEA based on Itgav (Rno)
- Itgb3 (integrin beta 3): marker via orthology, IEA based on Itgb3 (Rno)
- Jag1 (jagged 1): marker via orthology, IEA based on Jag1 (Rno)
- Klf4 (Kruppel-like transcription factor 4 (gut)): implicated via orthology, IEA based on Klf4 (Rno)
- Lta (lymphotoxin A): implicated via orthology, IEA based on LTA (Hsa)
- Ltb4r1 (leukotriene B4 receptor 1): implicated via orthology, IEA based on Ltb4r (Rno)
- Lum (lumican): implicated via orthology, IEA based on LUM (Hsa)
- Map3k5 (mitogen-activated protein kinase kinase kinase 5): marker via orthology, IEA based on Map3k5 (Rno)
- Mmp1a (matrix metallopeptidase 1a (interstitial collagenase)): implicated via orthology, IEA based on MMP1 (Hsa)
- Mmp1b (matrix metallopeptidase 1b (interstitial collagenase)): implicated via orthology, IEA based on MMP1 (Hsa)
- Mmp2 (matrix metallopeptidase 2): marker via orthology, IEA based on Mmp2 (Rno) | implicated via orthology, IEA based on MMP2 (Hsa)
- Mmp3 (matrix metallopeptidase 3): marker via orthology, IEA based on Mmp3 (Rno)
- Mmp8 (matrix metallopeptidase 8): implicated via orthology, IEA based on MMP8 (Hsa)
- Mmp9 (matrix metallopeptidase 9): marker via orthology, IEA based on Mmp9 (Rno) | implicated via orthology, IEA based on MMP9 (Hsa)
- Myc (Myc proto-oncogene, bHLH transcription factor): marker via orthology, IEA based on Myc (Rno)
- Myh9 (myosin, heavy polypeptide 9, non-muscle): marker via orthology, IEA based on Myh9 (Rno)
- Nampt (nicotinamide phosphoribosyltransferase): marker via orthology, IEA based on NAMPT (Hsa)
- Nos3 (nitric oxide synthase 3, endothelial cell): marker via orthology, IEA based on Nos3 (Rno)
- Notch1 (notch 1): marker via orthology, IEA based on Notch1 (Rno)
- Notch2 (notch 2): marker via orthology, IEA based on Notch2 (Rno)
- Notch3 (notch 3): marker via orthology, IEA based on Notch3 (Rno)
- Pappa (pregnancy-associated plasma protein A): marker via orthology, IEA based on PAPPA (Hsa)
- Parp1 (poly (ADP-ribose) polymerase family, member 1): marker via orthology, IEA based on Parp1 (Rno)
- Pcsk5 (proprotein convertase subtilisin/kexin type 5): marker via orthology, IEA based on Pcsk5 (Rno)
- Pdgfd (platelet-derived growth factor, D polypeptide): marker via orthology, IEA based on Pdgfd (Rno)
- Pgf (placental growth factor): marker via orthology, IEA based on PGF (Hsa)
- Pla2g7 (phospholipase A2, group VII (platelet-activating factor acetylhydrolase, plasma)): marker via orthology, IEA based on PLA2G7 (Hsa)
- Plat (plasminogen activator, tissue): marker via orthology, IEA based on Plat (Rno)
- Postn (periostin, osteoblast specific factor): marker via orthology, IEA based on Postn (Rno)
- Pparg (peroxisome proliferator activated receptor gamma): implicated via orthology, IEA based on PPARG (Hsa)
- Ppargc1a (peroxisome proliferative activated receptor, gamma, coactivator 1 alpha): implicated via orthology, IEA based on Ppargc1a (Rno)
- Prl (prolactin): implicated via orthology, IEA based on PRL (Hsa)
- Ptgds (prostaglandin D2 synthase (brain)): implicated via orthology, IEA based on PTGDS (Hsa)
- Ptgis (prostaglandin I2 (prostacyclin) synthase): implicated via orthology, IEA based on PTGIS (Hsa), Ptgis (Rno)
- Ptpn1 (protein tyrosine phosphatase, non-receptor type 1): marker via orthology, IEA based on Ptpn1 (Rno) | implicated via orthology, IEA based on Ptpn1 (Rno)
- Ptpn11 (protein tyrosine phosphatase, non-receptor type 11): marker via orthology, IEA based on Ptpn11 (Rno)
- Rangap1 (RAN GTPase activating protein 1): marker via orthology, IEA based on Rangap1 (Rno)
- Robo1 (roundabout guidance receptor 1): marker via orthology, IEA based on Robo1 (Rno)
- Scgb1a1 (secretoglobin, family 1A, member 1): implicated via orthology, IEA based on Scgb1a1 (Rno)
- Selplg (selectin, platelet (p-selectin) ligand): implicated via orthology, IEA based on SELPLG (Hsa)
- Serpine1 (serine (or cysteine) peptidase inhibitor, clade E, member 1): marker via orthology, IEA based on Serpine1 (Rno)
- Serpinf1 (serine (or cysteine) peptidase inhibitor, clade F, member 1): implicated via orthology, IEA based on SERPINF1 (Hsa)
- Slit2 (slit guidance ligand 2): marker via orthology, IEA based on Slit2 (Rno)
- Smad3 (SMAD family member 3): marker via orthology, IEA based on Smad3 (Rno)
- Sod2 (superoxide dismutase 2, mitochondrial): implicated via orthology, IEA based on SOD2 (Hsa)
- Sp1 (trans-acting transcription factor 1): marker via orthology, IEA based on Sp1 (Rno)
- Srebf2 (sterol regulatory element binding factor 2): implicated via orthology, IEA based on SREBF2 (Hsa)
- Tagln (transgelin): marker via orthology, IEA based on Tagln (Rno)
- Tfpi2 (tissue factor pathway inhibitor 2): marker via orthology, IEA based on Tfpi2 (Rno)
- Tgfb1 (transforming growth factor, beta 1): marker via orthology, IEA based on TGFB1 (Hsa), Tgfb1 (Rno)
- Tgfb3 (transforming growth factor, beta 3): marker via orthology, IEA based on Tgfb3 (Rno)
- Tgfbr1 (transforming growth factor, beta receptor I): marker via orthology, IEA based on Tgfbr1 (Rno)
- Tgfbr2 (transforming growth factor, beta receptor II): marker via orthology, IEA based on Tgfbr2 (Rno)
- Tlr4 (toll-like receptor 4): implicated via orthology, IEA based on TLR4 (Hsa)
- Tnfrsf11b (tumor necrosis factor receptor superfamily, member 11b (osteoprotegerin)): marker via orthology, IEA based on TNFRSF11B (Hsa)
- Ucp2 (uncoupling protein 2 (mitochondrial, proton carrier)): implicated via orthology, IEA based on UCP2 (Hsa)
- Uts2 (urotensin 2): marker via orthology, IEA based on UTS2 (Hsa)
- Vcam1 (vascular cell adhesion molecule 1): marker via orthology, IEA based on VCAM1 (Hsa)
- Vwf (Von Willebrand factor): marker via orthology, IEA based on VWF (Hsa)
- Xdh (xanthine dehydrogenase): implicated via orthology, IEA based on XDH (Hsa)

Further genes annotated to more specific terms (35):
Acta1, Acta2, Actb, Actbl2, Actc1, Actg1, Actg2, Ano1, Cnp, F2, F3, Fabp2, Gucy1a1, H2-D1, H2-K1, H2-L, H2-Q1, H2-Q10, H2-Q2, H2-Q4, H2-Q6, H2-Q7, H2-Q8, H2-T23, Il4,
Mfn2, Mt2, Mthfr, Nr1h3, Phactr1, Procr, Rnf213, Thbd, Timp2, Tlr2

Disease: carotid artery disease
Pathological conditions involving the CAROTID ARTERIES, including the common, internal, and external carotid arteries. ATHEROSCLEROSIS and TRAUMA are relatively frequent causes of carotid artery pathology.
Identifier: DOID:3407
Synonyms: Carotid Arterial Disease; Carotid Arterial Diseases; carotid artery diseases; Carotid Artery Disorder; Carotid Artery Disorders; Carotid Atherosclerotic Disease
Parent terms: is a artery disease; is a cerebrovascular disease
Child terms with annotated genes: carotid stenosis (18); Moyamoya disease (24); carotid artery thrombosis (2)
